# MP_ABNORMAL_EAR_PHYSIOLOGY

Organism: Mus musculus
Source: MSigDB 2026.2.Mm, Mammalian Phenotype Ontology

any functional anomaly of the ear, not due to an anatomical defect

Members (661):
Tgif1 S1pr2 Grxcr2 Aak1 Stk38 Gata3 Kcnma1 Myh1 Col1a1 Myo3a Rest Mag Cldn9 Arsa Plekhf2 Wdfy1 Frs2 Myd88 Aspn Nfx1 Ephb2 Trpv4 Tyrp1 Bloc1s6 Pitpnm1
Ikzf2 Atp2b2 Ppox Rab39b Ptgs1 Ercc1 Mif Otoa Spry2 Fuca1 Dnah5 Fezf2 Aqp4 Rcor3 Foxi1 Mitf Emx2 Dpp4 Otog Tpo Ptprq Zbtb21 Serinc3 Ube2w Lama2
E2f4 Kcnq4 Atp8a2 Bloc1s5 Notch3 Atp8b1 Col9a3 Slc7a8 Chsy1 Slc4a11 Celsr1 Bsn Gabrb2 Lrig1 Clec3a Klc2 Chchd3 Eya1 Rab10 Tmprss3 Mcph1 Col4a3 Lmna Il17rd Med28
Eef1d Zfp652 Ghrhr Plin4 Fer Endod1 Fgfr1 Cacna1d Wnt1 Cep78 Cyp17a1 Sod1 Zfp445 Calca Fbxo11 Cep85l Mbp Tgoln1 Hsd17b4 Ocm Cbr1b Slc1a3 Fyb1 Ldah Wdr45
Csf1r Arsb Ptchd1 Jak1 Minar2 Kcnj10 Grxcr1 Zfyve26 Hsfy2 Zdhhc5 Coch Myo1c Slc4a2 Pcp4l1 Dnajc14 Ulk4 Rere Pcnx4 Pmp22 Gabra5 Gask1a Ctf2 Gpx1 Syne4 Ccdc166
Zbtb16 Agap1 Clrn2 Myo15a Golga1 Prps1 Slc19a2 Cimap1d Enpp1 Epn3 Alms1 Kl Mpv17 Ube3b Gzf1 Hars2 Gjc3 Triobp Ush1c Elmod3 Ensa Slc12a6 Dus1l Slc7a11 Slc17a5
Krtcap2 Gipc3 Pramel17 Espnl Stk36 Otop1 Tmem51 Selenok Bzw1 Tmprss2 Ush1g Cby1 C2cd2l Smarcc2 Zdhhc11 Secisbp2l Snap25 Tmie Snx29 Slx9 Ptn Esr2 Aldoc Asic3 Irs1
Chrna9 Wbp2 Slc12a2 Slc30a4 Hmgcs1 Ppp1r11 Cbln3 Dlec1 Mctp1 Ckmt1 Haus4 Cdca5 Ube2g1 Arhgap21 Mmp14 Afap1l2 Ap3d1 Kcna10 Chchd10 Nacc1 Rgn Mllt10 Clic5 Gusb Tbx1
Rpl38 Nlk Kif5a Lyst Relch Epyc Foxn1 Myh9 Ripor2 Ppip5k2 Bpifa1 Ireb2 Otos Padi3 Serac1 Fas Mcidas Mkrn2 Tox Slc25a13 Mkks Prdm5 Lrp2 Rps26 Gjb3
Srrm4 Tmco6 Slitrk6 Ap1g1 Ppia Nin Csnk1g3 Grid1 Actg1 Srd5a3 Col2a1 Atad2b Kcnq1 Myo7a Pls1 Bod1 Rell1 Sun1 Spns2 Thrb Gga1 Mpdz Tectb Dmd Chd7
Ccdc88c Whrn Dlx1 Pip4k2c Cs Prr23a4 Ldlr Arv1 Rtn4rl2 Il1r2 Rnf10 Myo6 Abcb1a Dnase1 Cacng2 Cobl Golph3 Dhrs7 Actb Adamts15 Ceacam16 Tomt Ercc6 Rap1gap2 Zfp469
Tmtc4 Ccdc117 Dnajc5 Fbxo2 Idua Guf1 Pou4f3 Large1 Wdr1 Slc35e1 Hars1 Cdc37l1 Pstpip2 Nudcd1 Cyp19a1 Klk5 Tmem131l Oprl1 Cabp2 Lcorl Pcdhb9 Loxhd1 Pofut4 Satb1 Chrna10
Dnajc17 Eif1b Adipor1 Ckb Smim22 Ncoa2 Cyba Ppp6r1 Akr1c12 Mreg Vti1a Tmem43 Crmp1 Kcna1 Car8 Atp6v0a4 Ect2 Fam107b Sall1 Zpld1 Ctsd Zbtb8os Ces1f Sumf2 Scube3
Setd5 Cdh23 Ccn5 Hoxb2 Smpx Slc26a5 Clrn1 Pcdh15 Hr Qki Phldb3 Gfi1 Fbxo33 Gpsm2 Col9a1 Zic3 Heatr4 Hcn2 Fam136a Igf1 Ngfr Avpi1 Rgs17 Nek2 Plod3
Tecta Sall4 Tmc1 Syncrip Strc Cldn11 Cntnap5b Slc7a14 Hirip3 Ahsg Dbnl Osbpl8 Mir96 Cys1 Espn Lmx1a Slc4a7 Sptbn4 Lrig2 Il10ra Col4a4 Fgf3 Lhfpl2 Six1 Homer2
Pcyox1l Lsm1 Npr3 Stx17 Sobp Fgfr3 Lhfpl5 Atf2 Lsm14a Cdkn1b Zfp719 Med10 Lamc2 Nek5 Il22 Ankrd11 Bmp4 Pjvk Nr2f1 Rdx Ntrk2 AA986860 Atp6v1b1 Rag1 Slc17a8
Mcoln3 Alg10 Ror1 Iqgap2 Pacsin2 Ush2a Med25 Cdc14a Klhl18 Maz Slc20a2 Vdr Ptafr Adgrv1 Fam20c Kif1a Atpaf1 Trim39 Ccdc92 Trappc11 Kit Tnfrsf11b Nr4a3 Mpzl2 Ldhal6b
Cplx1 Trim69 Osbpl2 Camsap3 Ids Msrb3 Rab11fip3 Grid2 Mecp2 Trim35 Ift56 Nfkb1 Col11a1 Tshr Cachd1 Nipbl Ankdd1a Scarb2 Dnm1 Acan Stim2 Asic2 Kif27 Erlec1 Acad11
Trpa1 Brd2 Duox2 Nog Depdc1a Sox2 Ankfn1 Kif13a Slc44a2 Lsm12 Cdkn2d Eps8l2 Mettl5 Ppp6c Naglu Grin1 Ahrr Fos Cidec Tmem63b Zmat4 Plaat1 Kcnk15 Mgrn1 Gp6
Col9a2 Cep128 Cib2 Hyal2 Slc26a4 Pax8 Fscn2 Blvrb Ccdc13 Pknox2 Klhdc8b Clec16a Ist1 Casp3 Gas2l2 Adrb2 Elmod1 Cldn12 Usp53 Ctnnb1 Esrrg Clba1 Dpcd Elmo3 Clcn1
Bdnf Plscr5 Tbl1xr1 Map7 Marveld2 Isl1 Ucn Sh3pxd2b Kcne3 Dnmbp Lrrc4 Bicd1 Zfp24 Trp73 Tubb4b Gtf2h3 Hgf Fign Gm5447 Scn8a Defb43 Gdf6 Fzd4 Serpina3i Csf1
Coro1c Efhb Stradb Atoh1 Atp2b1 Synj2 Actl6b P2rx2 Adnp Phex Cmah Map1b Cldn14 Fbxo41 Ankrd24 Plcb4 Tle4 Tfap2a Jakmip2 Mdk Pla2g3 Tmc2 Abhd12 Zfp276 Plag1
Mecom Gas2 Zeb1 Opa1 Ednra Slc12a7 Ttll1 Klhdc7b Ntng2 Tmem108 Baiap2l2 Duoxa2 Hcn1 Nrp1 Tub Rtn4 Myo1d Col11a2 Hpn Dnajc16 Dennd6b Sptbn5 Prkra Wfs1 Cimip2b
Ahr Clpp Gm13889 Gata2 Dnajb14 Parp1 Nedd4l Otof Slitrk2 Kpna4 Pcbp3 Myo18b Pax5 Fbxo48 Cacng3 Reg2 Ildr1 Hipk3 Fads3 Klkb1 Gm12258 Ldhb Cep250 Fgf20 Axin1
Gjb6 Mphosph8 Fam53b Mrps5 Nox3 Map3k1 Aspa Timm8a1 U2af1 Ypel3 Ednrb Csnk1g2 Mtmr6 Thoc3 Apoe Dusp6 Iffo2 Wars2 Hnf4g Barhl1 Hoxa2 Pdzd7 Dok7 Cxxc4 Fbxo42
Slc4a10 Otogl Nisch Ranbp3 Dyrk1b Ndp Eya2 Gpr108 Slc5a5 Btbd10 Cstb Rrbp1 Psap Igfbp6 Scamp2 Tprn Ap3b2 Kcne1 Pou3f4 Tmem145 Muc5b S100a1 Usp39 Nptn Gabrb3
Efnb2 Eif4b Agtpbp1 Eya4 Gpr152 Herc1 Hmx2 Polg Ctnna2 Pou1f1 Ercc8

Exact source: MP:0003878
